microRNA set: cardiac ventricle morphogenesis (GO:0003208)
Species: Mus musculus
Database: miEAA, GO Annotations indirect mature

microRNAs (23):
mmu-miR-34a-5p, mmu-miR-106a-5p, mmu-miR-101a-3p, mmu-miR-34a-3p, mmu-miR-125b-1-3p, mmu-miR-451a, mmu-miR-146b-5p, mmu-miR-107-3p, mmu-miR-146a-5p, mmu-miR-144-3p, mmu-miR-380-3p, mmu-miR-129-5p, mmu-miR-199a-5p, mmu-miR-31-5p, mmu-miR-101b-3p, mmu-miR-146a-3p, mmu-miR-5101, mmu-miR-15a-5p, mmu-miR-17-3p, mmu-miR-20b-5p, mmu-miR-210-3p, mmu-miR-139-5p, mmu-miR-34c-5p
